Gene set: ceramidase
Species: Homo sapiens
Database: Harmonizome dataset GeneRIF Biological Term Annotations
Set type: biological term
Association: gene-biological term associations from literature-supported statements describing functions of genes
Measurement: association by literature curation

Genes (15):
- ADIPOQ (adiponectin, C1Q and collagen domain containing)
- ASAH1 (N-acylsphingosine amidohydrolase 1)
- ASAH2 (N-acylsphingosine amidohydrolase 2)
- BCL2 (BCL2 apoptosis regulator)
- CAV1 (caveolin 1)
- CCL5 (C-C motif chemokine ligand 5)
- CST2 (cystatin SA)
- CTSB (cathepsin B)
- ETS1 (ETS proto-oncogene 1, transcription factor)
- NAAA (N-acylethanolamine acid amidase)
- PTEN (phosphatase and tensin homolog)
- SMPD1 (sphingomyelin phosphodiesterase 1)
- SMPD2 (sphingomyelin phosphodiesterase 2)
- SPTLC1 (serine palmitoyltransferase long chain base subunit 1)
- TNF (tumor necrosis factor)
